GO term: O-acyl-L-carnitine transmembrane transporter activity
Species: Bos taurus
Database: Gene Ontology annotations
Description: Enables the transfer of O-acyl-L-carnitine from one side of a membrane to the other. O-acyl-L-carnitine is the condensation product of a carboxylic acid and carnitine and is the transport form for a fatty acid crossing the mitochondrial membrane.
Identifier: GO:0015227
Parent terms: is a quaternary ammonium group transmembrane transporter activity
Aspect: molecular function
Evidence codes: ISS sequence or structural similarity

Shown not to apply (1):
- SLC25A29 (solute carrier family 25 member 29): enables, ISS
